Organism: Homo sapiens
Source: MSigDB 2026.2.Hs, GO cellular component

Members (26):
DTNB GP1BB SNTB1 SSPN SGCA SGCB GP5 GP1BA CAV3 SGCE KRT19 GP9 DAG1 SGCZ SNTB2 SNTA1 SNTG2 PGM5 UTRN FLNA DTNA DRP2 SGCD SNTG1 DMD
SGCG

Set: GOCC_GLYCOPROTEIN_COMPLEX
glycoprotein complex
Exact source: GO:0090665
